Gene list: ubiquitin-dependent protein catabolic process (GO:0006511)
Species: Caenorhabditis elegans
Database: WormEnrichr library Coexpression Predicted GO Biological Process 2018
Set type: genes predicted for the term from their co-expression with genes already linked to it

Genes (168):
pos-1 mex-6 wee-1.3 cdk-1 rnp-8 cutc-1 npp-19 vps-39 pzf-1 czw-1 hpr-17 pal-1 rpt-4 rfc-3 pas-6 usip-1 par-5 rga-3 tsen-54 pigv-1 mei-1 mre-11 drp-1 tbp-1 acl-9
asb-1 exo-3 pbs-7 marc-3 erl-1 sqv-7 gpd-1 vps-26 aos-1 rars-2 gld-3 npp-22 cyb-2.2 npp-18 C55B6.1 cdc-7 sip-1 tdpt-1 mom-2 pqn-51 F52B5.2 snpc-1.2 dscc-1 plk-2 cdc-25.1
bath-42 mes-1 pgs-1 nse-4 dvc-1 meg-4 ufd-3 rcor-1 app-1 dhhc-6 fem-3 mex-5 rpt-2 hxk-1 meg-1 zipt-7.1 hop-1 cpb-3 zyg-11 ptr-2 zipt-11 zwl-1 gna-2 ran-1 mdt-8
cyb-2.1 fem-2 rpn-5 nse-1 inx-14 pcn-1 mel-26 pgm-3 pbs-4 lin-54 C04B4.2 daf-18 chin-1 gtf-2H2C srdf-3 eif-2A ima-2 tsp-12 ubc-9 rpn-3 zipt-1 ifet-1 asfl-1 mex-1 rad-51
nish-1 rpn-9 pbs-3 gpd-4 atx-3 pas-2 tbg-1 rpn-13 F44B9.8 usp-46 him-3 ari-1.4 cas-2 pas-1 ran-3 dhfr-1 ooc-3 ima-1 F56F11.4 pfn-1 pie-1 gla-3 plk-1 gtf-2H3 sun-1
oma-2 tbc-2 bath-41 meg-2 gtf-2E1 cdc-48.1 plin-1 samp-1 pbs-2 zif-1 cpna-3 rpt-3 act-2 edc-3 rpn-7 nyn-2 ccz-1 fsn-1 ntl-2.2 ced-2 pgap-1 rpt-1 air-1 ccnk-1 nasp-2
mrg-1 spn-4 ran-4 inx-22 his-74 abi-1 rpn-8 puf-6 swah-1 metl-1 puf-5 rpn-6.1 spr-2 pbs-5 rpt-5 psf-1 meg-3 pbs-6
